microRNA set: GO0001709 cell fate determination
Species: Mus musculus
Database: miEAA, miRWalk GO mature

microRNAs (8):
- mmu-miR-124-3p
- mmu-miR-134-5p
- mmu-miR-181a-5p
- mmu-miR-200a-3p
- mmu-miR-324-3p
- mmu-miR-3960
- mmu-miR-455-3p
- mmu-miR-9-5p
